# positive regulation of epidermis development

Organism: Bos taurus
Source: Gene Ontology annotations
Aspect: biological process
Evidence codes: IEA electronic annotation; ISS sequence or structural similarity

Any process that activates or increases the frequency, rate or extent of epidermis development.

Genes annotated directly (4):
- ELAPOR2 (endosome-lysosome associated apoptosis and autophagy regulator family member 2): involved in, ISS
- KRT10 (keratin 10): involved in, ISS
- KRT2 (keratin 2): involved in, IEA
- TMEM79 (transmembrane protein 79): involved in, ISS; IEA

Further genes annotated to more specific terms (20):
- A0AAA9TQE8
- ALOX15B (arachidonate 15-lipoxygenase type B)
- BMP4 (bone morphogenetic protein 4)
- COPS3 (COP9 signalosome subunit 3)
- CYP27B1 (cytochrome P450 family 27 subfamily B member 1)
- DSG1 (desmoglein 1)
- DSP (desmoplakin)
- ETV4 (ETS variant transcription factor 4)
- FOXC1 (forkhead box C1)
- KDF1 (keratinocyte differentiation factor 1)
- KRT14 (keratin 14)
- MACROH2A1 (macroH2A.1 histone)
- MED1 (mediator complex subunit 1)
- NCOA3 (nuclear receptor coactivator 3)
- NME2 (NME/NM23 nucleoside diphosphate kinase 2)
- PKP1 (plakophilin 1)
- PRKCH (protein kinase C eta)
- SFN (stratifin)
- TRIM16 (tripartite motif containing 16)
- ZBED2 (zinc finger BED-type containing 2)

Identifier: GO:0045684
Synonyms: positive regulation of epidermal development; up regulation of epidermis development; up-regulation of epidermis development; upregulation of epidermis development
Parent terms: is a regulation of epidermis development; is a positive regulation of developmental process
Regulates: positively regulates epidermis development
Child terms with annotated genes: positive regulation of epidermal cell differentiation (20)
